Organism: Homo sapiens
Source: miEAA, NPInter mature

microRNAs (1):
hsa-miR-106a-3p

microRNA set: AC000124.1
